Organism: Homo sapiens
Source: Gene Ontology annotations
Aspect: biological process
Evidence codes: IEA electronic annotation

Genes annotated directly (1):
- VCAM1 (vascular cell adhesion molecule 1): involved in, IEA

GO term: cardiac neuron differentiation
The process in which a relatively unspecialized cell acquires specialized features of a neuron of the heart.
Identifier: GO:0060945
Synonyms: heart neuron differentiation
Parent terms: is a cardiocyte differentiation; is a peripheral nervous system neuron differentiation; part of autonomic nervous system development
